Organism: Mus musculus
Source: miEAA, GO Annotations indirect mature

microRNAs (3):
- mmu-miR-23a-3p
- mmu-miR-467a-5p
- mmu-miR-27a-3p

microRNA set: T cell homeostatic proliferation (GO:0001777)
